Disease: absence epilepsy
Species: Xenopus laevis
Database: Alliance of Genome Resources disease annotations
Description: An electroclinical syndrome characterized by the occurrence of generalized onset seizures that cause lapses in awareness, begin and end abruptly, typically last only a few seconds and are associated with abnormal spike-wave discharges as seen by electroencephalogram.
Identifier: DOID:0070309
Synonyms: absence epilepsies; absence seizure; Absence Seizure Disorder; Absence Seizure Disorders; absence seizures; GENERALIZED NON-MOTOR (ABSENCE) SEIZURE
Parent terms: is a electroclinical syndrome
Child terms with annotated genes: childhood electroclinical syndrome (18); adolescence-adult electroclinical syndrome (18)
Evidence codes: IEA electronic annotation

Associated genes (2):
- npy.L (neuropeptide Y L homeolog): implicated via orthology, IEA based on NPY (Hsa)
- npy.S (neuropeptide Y S homeolog): implicated via orthology, IEA based on NPY (Hsa)

Further genes annotated to more specific terms (36):
stard7.L, gabrg2.L, cilk1.L, lgi4.S, marchf6.L, efhc1.L, slc2a1.S, gabra1.S, gabra1.L, samd12.L, stard7.S, grik1.L, slc2a1.L, yeats2.L, gabrb3.S, nefh.S, brd2.S, cacng3.S, tnrc6a.L, cacng3.L, rapgef2.S, samd12.S, rapgef2.L, tbc1d24.2.L, gabrb3.L,
lgi4.L, gabrg2.S, tnrc6a.S, tbc1d24.2.S, tbc1d24.L, clcn2.L, cacna1h.L, cacna1h.S, clcn2.S, nefh.L, cntn2.L
